GO0006942 regulation of striated muscle contraction
Mus musculus, miEAA, miRWalk GO mature

microRNAs (5):
- mmu-miR-425-5p
- mmu-miR-24-3p
- mmu-miR-9-5p
- mmu-miR-541-5p
- mmu-miR-26a-5p
